# arachidonate transport

Organism: Homo sapiens
Source: Harmonizome dataset GO Biological Process Annotations 2023
Set type: biological process
Association: gene-biological process associations from curated gene annotations
Measurement: association by literature curation

Genes (10):
DRD3 NMUR2 PNPLA8 DRD2 DRD4 PLA2G5 ACE PLA2G1B ANXA1 BDKRB2

Link: http://amigo.geneontology.org/amigo/term/GO_1903963
